# PMC6305103 F2

Organism: Homo sapiens
Source: Enrichr library PFOCR Pathways 2023
Set type: genes read from a pathway figure of a published paper
Resource: https://pfocr.wikipathways.org/

Genes (9):
BRAF, GAPDH, GAPDH-PS15, KRAS, LPA, MYC, PKM, PTEN, TIGAR

Study: PMC6305103
